PMC3568013-1471-2105-13-128-S6.xls-NME2-Unnamed 1 NME2
Homo sapiens, Enrichr library Rummagene transcription factors

Study: PMC3568013
Set type: gene sets mined from supplementary tables of open-access papers
Resource: https://rummagene.com/

Genes (187):
ACP1, ACY1, ADSS2, AFF2, AGAP1, AGAP3, AGBL1, AGRN, AKAP4, ALDH18A1, ALPK1, AP2A2, APBB1, APLP2, AREL1, ARSK, ASCC3, ASTN2, BAHCC1, BAK1, BAZ2A, BCL2L11, BOP1, BSPRY, CADPS,
CAPN5, CAPZA3, CARMIL3, CBR1, CCT5, CDKAL1, CEP164, CLASP2, CLEC4G, CRB1, CUL3, CXXC1, CYP19A1, CYTIP, DACH1, DCC, DENND4C, DFFA, DMXL2, EFR3B, EHBP1L1, EIF3H, EIF4G3, EIF5A, EIF5AL1,
ELAPOR2, ELP6, EML5, ENPP3, EPS8L2, ESD, EXT1, FBXO17, FIGN, FIGNL1, FYCO1, GBA1, GDI2, GJB3, GLRX3, GPD1L, GPRIN3, GREM2, GRM8, GSG1L, HAT1, HCN1, HEPACAM, HERC2, HNRNPL,
HOMER1, HRH4, HSD17B12, HSPA9, HTR1B, HYOU1, IFNAR1, IGSF1, IL33R, INSL5, KARS1, KCNAB2, KIF19, KRT20, KRTAP11-1, LAMP1, LDHAL6A, LDHAL6B, LMNTD2, LOXL3, LRP1B, LSM2, LTBP3, LYZ, MAP4K3,
METTL25, MKLN1, MLLT10, MS4A7, MTFMT, MYH3, NANS, NCOA3, NIN, NME1, NME1-NME2, NME2, NME2P1, NSD2, NTMT1, NVL, OR4M1, OR4M2, OR4M2B, OTUD7B, PARP14, PCBP2, PCLO, PDE5A, PEX11G,
PFN1, PHB1, PIN4, PITPNM3, PLA2G4C, PLCB1, PLEC, PLXNB1, PLXNC1, POLR1B, PRDX1, PRRC2C, PSMA7, PTPN5, PTPRC, PTPRD, PTPRZ1, PXMP2, RALGDS, RANBP2, RAPGEF5, RAPH1, RIN1, RNASEH2B, RNF213,
RUVBL2, RYR1, SEC22B, SGPL1, SIPA1L1, SLC43A1, SPTLC1, SRCAP, SSH1, STK11, STX4, TACC2, TDP1, THSD7B, TMCO4, TMEM131L, TREH, TRIM28, TRMT2B, TRPM6, TSHZ2, TXLNB, TXN, UBE2N, UBE2NL,
UBIAD1, UCHL1, UNC93B1, USP7, VAPB, VPS39, XIRP1, ZNF423, ZNF438, ZNF445, ZNF780A, ZNF780B
